# surgically

Organism: Homo sapiens
Source: Harmonizome dataset GeneRIF Biological Term Annotations
Set type: biological term
Association: gene-biological term associations from literature-supported statements describing functions of genes
Measurement: association by literature curation

Genes (67):
FGFR1 CRP MMP9 SLC7A5 IL6 VEGFA SPINK7 XPC MIR367 TGFB1 MCAM PARP1 MKI67 CLU SHBG IL18BP LTBP1 NOS3 NPPB KRAS FLT4 BRCA1 TACC1 SSTR4 EGFR
MME BUB1B IL10 VIM MET EGLN2 ERBB2 MIR145 ERCC2 CD274 BRCA2 SMAD4 EPHA2 BUB1 RET SLC5A5 BRAF HIF1A XRCC1 EGLN3 COL18A1 IGFBP3 EPB41L3 MSH2 FABP3
TFF3 FNDC5 IGF2BP3 KCNE2 GNAS ALK CA9 MVP BMP2 SCD KDR BIN1 EGLN1 MGMT IGF2R MUC1 IGF1
